Set: PMC2948541__F5
Species: Homo sapiens
Database: Harmonizome dataset PFOCR Pathway Figure Associations 2024
Description: Synaptic versus extrasynaptic NMDA receptor signalling: implications for neurodegenerative disorders (Pathway Figure Optical Character Recognition, )
Study: PMC2948541
Link: https://pfocr.wikipathways.org/figures/PMC2948541__F5.html
Set type: pathway
Association: protein-pathway associations extracted from figures in published literature
Measurement: association by literature curation

Genes (13):
ATF3, BAX, BCL6, BID, BTG2, FASLG, FOXO1, INHBB, NFIA, NPAS4, NR4A1, SERPINB2, TXNIP
